TG(20:2n6/15:0/20:4(8Z,11Z,14Z,17Z))
Homo sapiens, Harmonizome dataset HMDB Metabolites of Enzymes

Link: http://www.hmdb.ca/metabolites/HMDB53285
Set type: metabolite
Association: protein-metabolite associations by manual literature curation
Measurement: association by literature curation

Genes (34):
- APOA1 (apolipoprotein A1)
- APOA4 (apolipoprotein A4)
- APOA5 (apolipoprotein A5)
- APOB (apolipoprotein B)
- APOC3 (apolipoprotein C3)
- APOE (apolipoprotein E)
- CD36 (CD36 molecule (CD36 blood group))
- CEL (carboxyl ester lipase)
- CES1 (carboxylesterase 1)
- CETP (cholesteryl ester transfer protein)
- CPT1A (carnitine palmitoyltransferase 1A)
- CPT1B (carnitine palmitoyltransferase 1B)
- CPT2 (carnitine palmitoyltransferase 2)
- DGAT1 (diacylglycerol O-acyltransferase 1)
- DGAT2 (diacylglycerol O-acyltransferase 2)
- LIPA (lipase A, lysosomal acid type)
- LIPC (lipase C, hepatic type)
- LIPE (lipase E, hormone sensitive type)
- LIPF (lipase F, gastric type)
- LIPG (lipase G, endothelial type)
- LPL (lipoprotein lipase)
- MGLL (monoglyceride lipase)
- MOGAT1 (monoacylglycerol O-acyltransferase 1)
- MOGAT2 (monoacylglycerol O-acyltransferase 2)
- MOGAT3 (monoacylglycerol O-acyltransferase 3)
- MTTP (microsomal triglyceride transfer protein)
- P4HB (prolyl 4-hydroxylase subunit beta)
- PLB1 (phospholipase B1)
- PNLIP (pancreatic lipase)
- PNLIPRP1 (pancreatic lipase related protein 1)
- PNLIPRP2 (pancreatic lipase related protein 2 (gene/pseudogene))
- PNPLA3 (patatin like domain 3, 1-acylglycerol-3-phosphate O-acyltransferase)
- PNPLA4 (patatin like domain 4, phospholipase and triacylglycerol lipase)
- SLC27A1 (solute carrier family 27 member 1)
